Relations of Homo sapiens CNTNAP3 in curated interaction databases, through Pathway Commons

CNTNAP3 interacts with ADAM10 (BioGRID) [PMID 33961781]; ADGRE4P (BioGRID) [PMID 33961781]; ANTXR1 (IntAct/BioGRID) [PMID 26186194, 28514442]; APBA1 (BioGRID) [PMID 12093160]; APOM (IntAct/BioGRID) [PMID 28514442]; ARSA (BioGRID) [PMID 33961781]; ASIC4 (BioGRID) [PMID 33961781]; ATP1B4 (IntAct/BioGRID) [PMID 26186194, 28514442]; BAGE2 (BioGRID) [PMID 33961781]; BTNL2 (BioGRID) [PMID 33961781]; BTNL8 (IntAct/BioGRID) [PMID 26186194, 28514442, 33961781]; C1QA (BioGRID) [PMID 33961781]; C1QB (BioGRID) [PMID 33961781]; C1QTNF7 (BioGRID) [PMID 33961781]; C1QTNF9B (BioGRID) [PMID 33961781]; C1orf54 (BioGRID) [PMID 33961781]; CBLN4 (BioGRID) [PMID 33961781]; CD160 (BioGRID) [PMID 33961781]; CDH16 (BioGRID) [PMID 33961781]; CDH23 (BioGRID) [PMID 33961781]; CEACAM8 (BioGRID) [PMID 33961781]; CELA3A (IntAct/BioGRID) [PMID 28514442]; CFC1 (BioGRID) [PMID 33961781]; CHRNA5 (BioGRID) [PMID 33961781]; CLEC12B (BioGRID) [PMID 33961781].
CNTNAP3 interacts with CLEC2B (BioGRID) [PMID 33961781]; CLEC2D (IntAct/BioGRID) [PMID 28514442, 33961781]; CLSTN1 (BioGRID) [PMID 33961781]; CLSTN3 (BioGRID) [PMID 33961781]; CNTNAP3B (BioGRID) [PMID 33961781]; CPNE2 (BioGRID) [PMID 33961781]; CRISP2 (IntAct/BioGRID) [PMID 28514442, 33961781]; CRP (IntAct/BioGRID) [PMID 28514442, 33961781]; CST11 (BioGRID) [PMID 33961781]; CST9L (BioGRID) [PMID 33961781]; CTHRC1 (BioGRID) [PMID 33961781]; CYLD (BioGRID) [PMID 27591049]; DEFA1 (IntAct/BioGRID) [PMID 28514442, 33961781]; DEFA1B (IntAct/BioGRID) [PMID 28514442, 33961781]; DNAJB9 (BioGRID) [PMID 33961781]; DNAJC16 (BioGRID) [PMID 33961781]; DNASE1L1 (BioGRID) [PMID 33961781]; EDDM3A (BioGRID) [PMID 33961781]; EDDM3B (BioGRID) [PMID 33961781]; ERLEC1 (IntAct/BioGRID) [PMID 26186194, 28514442, 33961781]; FBXO2 (BioGRID) [PMID 33961781]; FIBIN (BioGRID) [PMID 33961781]; GAA (BioGRID) [PMID 33961781]; GALNT14 (BioGRID) [PMID 33961781]; GALNT5 (BioGRID) [PMID 33961781].
CNTNAP3 interacts with GML (IntAct/BioGRID) [PMID 28514442, 33961781]; GPHA2 (IntAct/BioGRID) [PMID 26186194, 28514442]; GPIHBP1 (BioGRID) [PMID 33961781]; HFE (BioGRID) [PMID 33961781]; HLA-DQA1 (BioGRID) [PMID 33961781]; HLA-DRA (IntAct/BioGRID) [PMID 26186194, 28514442, 33961781]; HLA-E (IntAct/BioGRID) [PMID 26186194, 28514442, 33961781]; HSPA5 (BioGRID) [PMID 33961781]; HYOU1 (BioGRID) [PMID 33961781]; IDS (BioGRID) [PMID 33961781]; IGLL5 (BioGRID) [PMID 33961781]; IL5RA (BioGRID) [PMID 33961781]; INSL5 (IntAct/BioGRID) [PMID 28514442, 33961781]; ISLR (BioGRID) [PMID 33961781]; ITGB5 (BioGRID) [PMID 33961781]; ITM2C (BioGRID) [PMID 33961781]; JAG2 (BioGRID) [PMID 33961781]; KLRC1 (BioGRID) [PMID 33961781]; KLRD1 (BioGRID) [PMID 33961781]; LILRA5 (BioGRID) [PMID 33961781]; LLCFC1 (BioGRID) [PMID 33961781]; LY6H (BioGRID) [PMID 33961781]; LY86 (BioGRID) [PMID 33961781]; LYZL2 (IntAct/BioGRID) [PMID 28514442, 33961781]; MAN1A1 (BioGRID) [PMID 33961781].
CNTNAP3 interacts with MAN2A2 (BioGRID) [PMID 33961781]; MCOLN2 (BioGRID) [PMID 33961781]; MGAT4C (IntAct/BioGRID) [PMID 28514442]; NAAA (IntAct/BioGRID) [PMID 26186194, 28514442, 33961781]; NRG1 (IntAct/BioGRID) [PMID 26186194, 28514442]; NXPH1 (BioGRID) [PMID 33961781]; OS9 (IntAct/BioGRID) [PMID 28514442, 33961781]; PALLD (BioGRID) [PMID 33961781]; PATE1 (BioGRID) [PMID 33961781]; PCDHGA5 (IntAct/BioGRID) [PMID 28514442, 33961781]; PDGFRA (BioGRID) [PMID 33961781]; PGAM2 (BioGRID) [PMID 33961781]; PLXNA1 (BioGRID) [PMID 33961781]; PLXNB2 (BioGRID) [PMID 33961781]; PRG2 (BioGRID) [PMID 33961781]; PTCH1 (IntAct/BioGRID) [PMID 26186194, 28514442, 33961781]; PTPRK (IntAct/BioGRID) [PMID 26186194, 28514442, 33961781]; RETNLB (BioGRID) [PMID 33961781]; RLN1 (BioGRID) [PMID 33961781]; RNASE4 (BioGRID) [PMID 33961781]; SCGB1D1 (IntAct/BioGRID) [PMID 28514442, 33961781]; SCGB1D4 (IntAct/BioGRID) [PMID 28514442, 33961781]; SCGB2A2 (IntAct/BioGRID) [PMID 28514442, 33961781]; SDF2L1 (BioGRID) [PMID 33961781]; SFTPC (BioGRID) [PMID 33961781].
CNTNAP3 interacts with SGCB (BioGRID) [PMID 33961781]; SIAE (IntAct/BioGRID) [PMID 26186194, 28514442]; SLAMF1 (IntAct/BioGRID) [PMID 28514442]; SLC39A6 (BioGRID) [PMID 33961781]; SLURP1 (BioGRID) [PMID 33961781]; ST8SIA4 (IntAct/BioGRID) [PMID 28514442, 33961781]; SUN1 (BioGRID) [PMID 33961781]; SUSD4 (IntAct/BioGRID) [PMID 26186194, 28514442, 33961781]; TAFAZZIN (IntAct/BioGRID) [PMID 26186194, 28514442, 33961781]; TGOLN2 (BioGRID) [PMID 35696571]; TRGV3 (BioGRID) [PMID 33961781]; TSHB (IntAct/BioGRID) [PMID 28514442, 33961781]; TUBA4A (BioGRID) [PMID 33961781]; TUBB8 (BioGRID) [PMID 33961781]; UBE2J1 (BioGRID) [PMID 33961781]; UBE3C (BioGRID) [PMID 33961781]; VIRMA (BioGRID) [PMID 29507755].